Mpp10 complex
Sus scrofa, Gene Ontology annotations

A protein complex that forms a subcomplex of the 90S preribosome. In S. cerevisiae, it is composed of Mpp10p, Imp3p and Imp4p.

Identifier: GO:0034457
Parent terms: is a nuclear protein-containing complex; part of nucleolus; part of 90S preribosome
Aspect: cellular component
Evidence codes: IBA biological aspect of ancestor; IEA electronic annotation

Genes annotated directly (3):
- IMP3 (IMP U3 small nucleolar ribonucleoprotein 3): part of, IBA; IEA
- IMP4 (IMP U3 small nucleolar ribonucleoprotein 4): part of, IBA; IEA
- MPHOSPH10 (M-phase phosphoprotein 10): part of, IEA; IBA
